primary pigment cell
Drosophila melanogaster, FlyBase phenotype annotations (phenotypic class, or the anatomical structure affected)

Retinal pigment cell that is part of an ommatidium. Each ommatidium has two primary pigment cells. These cells line the pseudocone and are in contact basally with the cone cells. They contain coarse granules of ommochrome screening pigment. Along with the cone cells, they secrete the lens.

Identifier: FBbt:00004231
Parent terms: is a pigment cell; part of ommatidium
Child terms with annotated genes: primary pigment cell pigment granule (2)

Genes whose perturbation gives this phenotype (30):
- ec (echinus): ec<1> PMID:1821853
- E(rst)B50: E(rst)B50<B189> PMID:10978286
- sev::tor: sev::tor<13D.hs.sev> PMID:8929534
- cno (canoe): cno<mis1> PMID:7698650; cno<ΔDIL.GFP> (P-stage) PMID:38323935
- rst (roughest): rst<6> PMID:18166433
- ro (rough): ro<sev.PI> PMID:1974228; ro<sev.PII> PMID:1974228
- shi (shibire): shi<1> PMID:10704384
- Egfr::tor: Egfr::tor<t4021E.hs.sev> PMID:8929534
- lace (lace): lace<k05305> PMID:10490662; lace<2> PMID:10490662
- Sod1 (Superoxide dismutase 1): Sod1<n1> PMID:7567977
- msk (moleskin): msk<5> (somatic clone) PMID:17110483
- Vav (Vav guanine nucleotide exchange factor): Vav<3> (pupal stage, increased number) PMID:25813543; Vav<ΔL> (pupal stage, increased number) PMID:25813543; Vav<2> (pupal stage, increased number) PMID:25813543; 4 more
- RasGAP1 (Ras GTPase activating protein 1): RasGAP1<mip-w+> PMID:1610563
- sv (shaven): sv<spa-pol> PMID:9284046; sv<spa-A> PMID:9284046
- pyd (polychaetoid): pyd<J14> PMID:8843398
- Rab11 (Rab11): Rab11<mo> PMID:19473727
- sl (small wing): sl<1> PMID:9811587; sl<2> PMID:9811587
- Delta (delta): Delta<6B> (heat sensitive) PMID:7619731; Delta<UAS.cHa> (increased number) PMID:19153610; Delta<RF> (heat sensitive) PMID:7619731
- alph (alphabet): alph<S-331> PMID:16600208
- put (punt): put<10460> (pupal stage P7) PMID:17428827
- sty (sprouty): sty<S73> PMID:10089881
- phyl (phyllopod): phyl<2245> (increased number) PMID:19153610
- shg (shotgun): shg<R69> (somatic clone) PMID:15470418
- DCTN1-p150 (Dynactin 1, p150 subunit): DCTN1-p150<Gl-1> PMID:9108366
- gfr (gang of four): gang-of-four<1> (somatic clone) PMID:20473027
- N (Notch): N<fa-g62> PMID:9584131; N<fa-g> PMID:18166433; N<l1N-ts1> PMID:2792755; 4 more
- gl (glass): gl<60j> PMID:12417651; gl<3> (P-stage) PMID:27105580; gl<60j> (P-stage) PMID:27105580
- Cbl (Cbl proto-oncogene): Cbl<K26> (somatic clone) PMID:18197257
- B-H1 (BarH1): B-H1<sev.PH> PMID:9705222
- E(rst)D19: E(rst)D19<D19> (ectopic) PMID:10978286

Further genes annotated to more specific terms (2):
- ca (claret)
- Rab32 (Rab32)
